malate synthase activity
Canis lupus familiaris, Gene Ontology annotations

Catalysis of the reaction: acetyl-CoA + glyoxylate + H2O = (S)-malate + CoA + H+.

Identifier: GO:0004474
Parent terms: is a acyltransferase activity, acyl groups converted into alkyl on transfer
Aspect: molecular function
Evidence codes: IEA electronic annotation

Genes annotated directly (1):
- CLYBL (citramalyl-CoA lyase): enables, IEA
